microRNA family: miR-323-3p
Species: Homo sapiens
Database: TargetScan Human 7.2
Method: predicted from conserved seed matches in 3' UTRs; 8mer sites are usually the strongest, then 7mer-m8 and 7mer-A1

Predicted targets whose best site is 7mer-a1 (218):
ABI2, AC026703.1, ACVR2B, ADCY6, ADIPOR2, ADNP, AGO2, ANKRD28, ARHGEF11, ARNT2, ASB7, ATP13A3, ATXN3, AZI2, AZIN1, BAZ2A, BEND4, BLTP3B, BMP3, BRI3, BTBD3, BZW1, CABP7, CAPS, CASQ1,
CBFA2T2, CCNK, CCNYL1, CDC42BPB, CDCA2, CDH11, CHMP5, CHRM2, CHUK, CLLU1, CLPTM1L, CLSTN3, CLVS2, CLYBL, CMTM8, CNBP, CRACD, CSMD1, CSRNP3, CTTNBP2NL, CUL2, CUL4A, CYTH3, DAGLA, DCTN4,
DDN, DGKH, DKK2, DNMT3A, E2F3, EDA, EDN2, EED, EEIG2, EFNA4-EFNA3, EIF4E, ELF1, EMC4, EML5, ENPP5, ENTREP2, ESCO1, ESRRA, FBRSL1, FBXO3, FBXO30, FZD5, GABBR2, GCA, GDF6,
GHR, GLCE, GMCL1, GNE, GPCPD1, GPR22, GPSM2, GRAMD1B, GREM1, GREM2, GRSF1, HACD1, HMGCR, HMGCS1, HP1BP3, HSDL2, HSPA13, ING5, JAKMIP2, KCMF1, KCNJ6, KCTD3, KDM3A, KITLG, KLF3,
KMT2E, KPNA4, LDHA, LDLRAD4, LIPG, LRRTM3, MAP3K2, MAP7, MAPK1IP1L, MAPKAPK5, MBD5, MEGF9, METAP2, MEX3A, MFSD2A, MMP14, MOB1B, MXD1, MYSM1, NASP, NCAN, NDST1, NFATC2, NFKBID, NPR3,
NRG2, NRK, NSL1, NUDT5, NUP62CL, ONECUT3, PACS2, PALM2, PARP8, PCDH17, PCNP, PHACTR4, PHF8, PHLDA1, PIK3R3, PIP5K1A, PLPP3, POLI, PPARGC1B, PPFIBP1, PRDM4, PRICKLE1, PRKAA2, PRKD3, PRR12,
PSMC6, PSPC1, PXDC1, RAB2A, RAB5B, RALGPS1, RASAL2, RCN2, REL, RELCH, RHEB, RIPK4, RNF149, RPP14, RPS27L, RPS6KA3, RSBN1L, SEC63, SEMA7A, SEPTIN7, SESTD1, SETBP1, SGTB, SH2B3, SIN3A,
SKI, SLC22A23, SLC44A1, SLC7A8, SMCHD1, SOCS5, SPRY3, SPTSSA, STRN, STRN3, TEAD3, TM2D3, TM9SF3, TMEM106B, TMEM242, TMEM33, TMEM65, TNKS2, TRERF1, TSC22D2, TSPAN3, UBA2, UBE2B, UBE2F, UBE2K,
UBE2W, UBQLN2, USP15, USP6NL, VAPA, VAPB, VSTM4, WEE1, WIPF3, WT1, ZBTB10, ZC3H12B, ZC3H7B, ZCCHC14, ZFAND5, ZNF207, ZNF24, ZNF280C

Predicted targets whose best site is 7mer-m8 (146):
ADAM10, HNRNPK, MAP4K4, HDIP1, AAK1, ZNF365, IRF2BPL, MSL3, ST7L, ZNF706, HIPK3, CGGBP1, XYLT1, GPBP1, ZBTB20, ROCK1, DSTYK, RNF152, CCND2, CDKN1B, CACNA1C, ARL5A, RNF214, PCBP1, SALL3,
NRP2, SLAIN1, NFIX, PCBP2, KCND3, HDX, IGF1, TNFSF11, NEK6, NPPC, GALNT1, SEL1L, ZFHX3, PJA2, PPTC7, GLIS3, CDK14, CBX5, ZFPM2, TGFB2, HTRA1, SUCO, PAWR, FAXC, GABRP,
ZNF469, SERTAD4, FAM135A, ZNF395, INSYN2B, RAP1GDS1, UNC80, TMX1, SLC16A10, ZFP91, BNC2, CPEB4, TET2, PPP1CB, PPP4R2, ERBB4, PHF12, MITF, SMC3, ETV3, C6orf89, FUT9, DR1, ARX, LINC01124,
STOX2, MAP3K3, RCAN1, RBM27, SP8, SMAD5, SLC30A7, ZBTB16, CPE, LRRC4, SRGAP1, SMURF1, GGNBP2, SIKE1, ONECUT2, TGFA, ENPP6, VWDE, EMSY, NR4A2, RNF11, PTPRF, STAG2, AKAP11, LRP12,
RFX3, SPTBN1, TRAPPC10, TMEM164, LCA5, DCUN1D3, CERS5, FHL5, NOL4, CREBL2, CRLS1, PTGR3, SUMO1, MYT1L, MAML3, OTUD5, FOXB1, PNISR, TIMP3, EDEM1, ZZZ3, BPTF, LCOR, RIC1, RNF2,
GATAD2B, MTCH2, CNTNAP5, IFRD1, PDE4B, EEA1, ZMYM2, JPH3, TBC1D4, SLITRK3, PDE4D, EGR3, FOXP2, ARHGEF37, NFIA, RSBN1, DCX, CAND1, SNX27, KLHL3, DIP2C

Predicted targets whose best site is 8mer (124):
- DUSP22 (dual specificity phosphatase 22)
- ATP11A (ATPase phospholipid transporting 11A)
- CCDC68 (coiled-coil domain containing 68)
- DAB2IP (DAB2 interacting protein)
- FAM204A (family with sequence similarity 204 member A)
- TBC1D19 (TBC1 domain family member 19)
- FLRT3 (fibronectin leucine rich transmembrane protein 3)
- ADGRL3 (adhesion G protein-coupled receptor L3)
- CDC27 (cell division cycle 27)
- FAM168B (family with sequence similarity 168 member B)
- NFYB (nuclear transcription factor Y subunit beta)
- LSM14B (LSM family member 14B)
- IKZF2 (IKAROS family zinc finger 2)
- EPHA5 (EPH receptor A5)
- HK2 (hexokinase 2)
- KCNQ3 (potassium voltage-gated channel subfamily Q member 3)
- C1orf52 (chromosome 1 open reading frame 52)
- MIDEAS (mitotic deacetylase associated SANT domain protein)
- FUBP1 (far upstream element binding protein 1)
- SMAD2 (SMAD family member 2)
- MKLN1 (muskelin 1)
- BRINP1 (BMP/retinoic acid inducible neural specific 1)
- GCLM (glutamate-cysteine ligase modifier subunit)
- MACC1 (MET transcriptional regulator MACC1)
- MAP4K5 (mitogen-activated protein kinase kinase kinase kinase 5)
- ARL1 (ARF like GTPase 1)
- VSNL1 (visinin like 1)
- KCNMB2 (potassium calcium-activated channel subfamily M regulatory beta subunit 2)
- FAM199X (family with sequence similarity 199, X-linked)
- FOCAD (focadhesin)
- AUTS2 (activator of transcription and developmental regulator AUTS2)
- FNIP1 (folliculin interacting protein 1)
- PHLPP2 (PH domain and leucine rich repeat protein phosphatase 2)
- SBNO1 (strawberry notch homolog 1)
- AGO1 (argonaute RISC component 1)
- ENOX1 (ecto-NOX disulfide-thiol exchanger 1)
- SEC23B (SEC23 homolog B, COPII component)
- ADIPOR1 (adiponectin receptor 1)
- KLF11 (KLF transcription factor 11)
- BCL2 (BCL2 apoptosis regulator)
- VIL1 (villin 1)
- KRAS (KRas proto-oncogene, GTPase)
- SEZ6 (seizure related 6 homolog)
- RORA (RAR related orphan receptor A)
- IGSF3 (immunoglobulin superfamily member 3)
- PLEKHA5 (pleckstrin homology domain containing A5)
- UBAP2 (ubiquitin associated protein 2)
- ROCK2 (Rho associated coiled-coil containing protein kinase 2)
- AFTPH (aftiphilin)
- HSPA4 (heat shock protein family A (Hsp70) member 4)
- TBX20 (T-box transcription factor 20)
- ALS2 (alsin Rho guanine nucleotide exchange factor ALS2)
- KALRN (kalirin RhoGEF kinase)
- NLK (nemo like kinase)
- YAF2 (YY1 associated factor 2)
- PLD5 (phospholipase D family member 5)
- RBM24 (RNA binding motif protein 24)
- PBX3 (PBX homeobox 3)
- GOLIM4 (golgi integral membrane protein 4)
- GNAQ (G protein subunit alpha q)
- CTDSPL2 (CTD small phosphatase like 2)
- MAB21L1 (mab-21 like 1)
- EIF1 (eukaryotic translation initiation factor 1)
- OSBPL8 (oxysterol binding protein like 8)
- KCTD12 (potassium channel tetramerization domain containing 12)
- ZFP69B (ZFP69 zinc finger protein B)
- PRPF40A (pre-mRNA processing factor 40A)
- TRPS1 (transcriptional repressor GATA binding 1)
- ANKRD34B (ankyrin repeat domain 34B)
- COMMD8 (COMM domain containing 8)
- LMO7 (LIM domain 7)
- CACNA1G (calcium voltage-gated channel subunit alpha1 G)
- RAP1GAP2 (RAP1 GTPase activating protein 2)
- CDC50A (cell division cycle 50 P4-ATPase accessory subunit A)
- TBL1XR1 (TBL1X/Y related 1)
- SCYL2 (SCY1 like pseudokinase 2)
- PLPPR5 (phospholipid phosphatase related 5)
- ARF6 (ARF GTPase 6)
- APP (amyloid beta precursor protein)
- DNAJC6 (DnaJ heat shock protein family (Hsp40) member C6)
- CDH6 (cadherin 6)
- ENAH (ENAH actin regulator)
- ATP1B1 (ATPase Na+/K+ transporting subunit beta 1)
- ZNF148 (zinc finger protein 148)
- ULK2 (unc-51 like autophagy activating kinase 2)
- DOCK4 (dedicator of cytokinesis 4)
- G3BP2 (G3BP stress granule assembly factor 2)
- REEP5 (receptor accessory protein 5)
- SLC25A12 (solute carrier family 25 member 12)
- C17orf75 (chromosome 17 open reading frame 75)
- ELAVL2 (ELAV like RNA binding protein 2)
- PUM1 (pumilio RNA binding family member 1)
- KIF26B (kinesin family member 26B)
- EFCAB14 (EF-hand calcium binding domain 14)
- RAB3GAP2 (RAB3 GTPase activating non-catalytic protein subunit 2)
- TMEFF2 (transmembrane protein with EGF like and two follistatin like domains 2)
- CPEB3 (cytoplasmic polyadenylation element binding protein 3)
- RBM5 (RNA binding motif protein 5)
- PALS2 (protein associated with LIN7 2, MAGUK p55 family member)
- UBE2Q1 (ubiquitin conjugating enzyme E2 Q1)
- MTMR2 (myotubularin related protein 2)
- SGK1 (serum/glucocorticoid regulated kinase 1)
- THSD7A (thrombospondin type 1 domain containing 7A)
- PAPPA2 (pappalysin 2)
- RUNX1T1 (RUNX1 partner transcriptional co-repressor 1)
- SORCS1 (sortilin related VPS10 domain containing receptor 1)
- APPL1 (adaptor protein, phosphotyrosine interacting with PH domain and leucine zipper 1)
- TP73 (tumor protein p73)
- NIPBL (NIPBL cohesin loading factor)
- CHODL (chondrolectin)
- SHTN1 (shootin 1)
- SLC7A14 (solute carrier family 7 member 14)
- PCDH8 (protocadherin 8)
- ARID1B (AT-rich interaction domain 1B)
- POU4F2 (POU class 4 homeobox 2)
- FMR1 (fragile X messenger ribonucleoprotein 1)
- SMAD3 (SMAD family member 3)
- ENSG00000249967
- GAD1 (glutamate decarboxylase 1)
- GRM7 (glutamate metabotropic receptor 7)
- SP9 (Sp9 transcription factor)
- KCNB1 (potassium voltage-gated channel subfamily B member 1)
- PSME3 (proteasome activator subunit 3)
- LMO3 (LIM domain only 3)
